Organism: Homo sapiens
Source: ChEA3 tissue library, other lower GI
Content: genes co-expressed with the factor in samples of this tissue

Co-expressed genes (300):
PRKAG1, CCDC71, PLPP7, RNF4, POLDIP3, VIPAS39, STRADA, GLMP, AMBRA1, TOX2, SNX8, CAD, TCTN3, DELE1, TXLNA, EGLN2, PGAM1, EIF3D, SMG8, MGAT5B, ABHD4, STXBP1, RHOA, RARG, PRRT1,
PI4K2A, OLFML3, POLR3C, DHX8, RBM14, IP6K1, KCNAB2, PRMT5, SLC29A3, RPL3P6, EDC3, GANAB, SLC7A6OS, RPS2P39, CNRIP1, PRPF8, MSC, SUSD3, SHMT2, AAR2, TMEM185A, SLC12A4, RPL7AP10, LRRC20, AGPAT1,
CD99L2, TOP3B, ANXA6, DNASE1L1, ELOVL3, EIF3L, GNPDA1, STARD3NL, TSPAN9, NLGN3, RCOR2, CPZ, PRPS1, RRAGA, PTPRS, AARS1, PPP2R5D, BLMH, AP2M1, CDPF1, UBAP1, SH3GL1P2, PTDSS1, PEX5, MMS19,
MRPL10, NYNRIN, ABL1, C20orf141, ST6GALNAC4, PLPPR2, PJA1, STAR, GNA12, PHF23, CD207, PIGS, ARHGEF17, POLR2A, RIC8A, TIMM10B, TFE3, LMAN2L, MRPS27, RP11-598D12.4, SLC45A1, MXRA8, TXNDC12, VSIG10L, SRPX,
ASIP, DUSP7, TSKU, EEFSEC, SAP130, VPS18, PEX19, EIF3F, TMEM198, TM9SF4, APBB1, CLNS1A, DCP1B, INTS14, SPON2, CIZ1, RP11-34P13.16, GOSR2, BATF2, CUL7, MID2, RP5-874C20.8, RPL5P6, GBF1, FKBP10,
TBC1D13, RP11-85G20.1, QRICH1, RPS27AP3, B4GAT1, APMAP, TOE1, ATXN10, DAGLA, CALHM2, SNX12, MAP4, BMP1, MAPRE2, SAE1, HOXD11, CASC3, PI4KA, SYNGR1, FANCG, DCHS1, LY6E, ADAMTS7, VSX1, AC006033.22,
RUSC2, BBS1, RPL21P106, ADGRA2, RAB7A, TMEM109, TMEM230, ELK1, THPO, SCAP, RP1-169K13.3, PLPP1, DBN1, ZFYVE1, SLC35E1P1, PDZRN3, AVPI1, KCNIP3, UBQLN4, SLC1A5, CNTNAP1, CDIP1, EPHB4, ADAMTS12, CAMKK1,
DVL2, NFYC, CATSPER1, COPZ2, PCOLCE, BYSL, BCORL1, NIPSNAP1, HCG4P5, RAVER1, UAP1L1, LY86, ZHX2, DDB1, ACO1, FOXO3B, NONO, GLI2, ABHD8, TUBG2, RP11-27I1.6, NCOA5, NPW, SF3B3, MKRN2,
ZNF784, STRA6, RPL23AP95, FBXO17, PDK2, HSPB2, IQSEC1, PNMA5, KLK8, CUL1, NRSN2, RPA1, FBXO10, FGD1, STAU1, CLIP3, MAGEH1, ZNF384, KIRREL1, MAGED1, MRAS, CYFIP1, FKBP9, FADS2, TRIM21,
NLE1, DNAJC14, SF3A1, PHF21A, PHETA2, ELMO2, PRSS30P, USB1, AZIN2, DPF2, IMPDH2, PXDN, RP11-477G18.1, CPSF7, NCSTN, SRCAP, FHL3, BAK1P1, ARHGEF7, POMGNT2, EFS, ASAP3, AC105402.2, CUX1, RPSAP18,
MED12, ANKS6, ZNF362, GIPC3, GEMIN4, CCDC106, ZMIZ1, SNRNP40, SLC25A3, TSPAN32, POLR2C, RTL8C, LRP1, SIDT2, RNF114, FAM86C2P, BTF3P12, MSTO2P, AC007325.4, LRRN4CL, IGF2R, INTS9, RFTN1, RPL7AP8, RP11-344H11.5,
ADD1, AC011530.4, SRPRA, HTRA1, SALL2, ZYX, NAGA, CTD-2270N23.1, SNRNP200, FKBP7, CTBP2P4, TMEM8B, TMEM121, DCTD, POLR1A, CDK4, NDST1, SEC31A, FBLN5, GSTM2, TGFB1I1, FMOD, KBTBD4, GAA, SCARA3

Transcription factor: ZNF317 (zinc finger protein 317)
